Gene set: MP_SKIN_INFLAMMATION
Species: Mus musculus
Database: MSigDB 2026.2.Mm, Mammalian Phenotype Ontology
Description: local accumulation of fluid, plasma proteins, and leukocytes in the skin
Exact source: MP:0004947

Members (107):
Acer1, Ackr2, Adam17, Aldh18a1, Alox15, Arih2, Blmh, Brca1, C9orf72, Cacna1c, Card11, Card14, Cd109, Chuk, Clec10a, Clpp, Cmtm4, Col17a1, Col3a1, Ctse, Ctsl, Diaph1, Dsc1, Dsg4, Elovl3,
Eps15, Ereg, Fads2, Fasl, Fgl1, Fgr, Flg, Foxo3, Foxp3, Fto, Gba1, Gpx8, Gsdma3, Gt(ROSA)26Sor, Hic1, Ifih1, Ifnk, Ikbkg, Il17ra, Il1rn, Il36rn, Irf2, Itgb2, Itgb3, Jak1,
Kitl, Klk6, Kprp, Krt2, Krt76, Loricrin, Mefv, Mme, Mpzl3, Mta2, Ndfip1, Nfkbia, Nfkbiz, Nlrp3, Nos2, Pkp3, Pla1a, Pla2g4e, Plcg2, Plgrkt, Polb, Ppard, Prnp, Psmb10, Pstpip2,
Ptpn6, Rag1, Rag2, Rel, Relb, Scara5, Scarf1, Scn9a, Sh3bp2, Sharpin, Slc30a4, Slc33a1, Socs1, Stard7, Stat5b, Stat6, Tax1bp1, Tbk1, Tgfb1, Tinf2, Tmem79, Tnf, Tom1l2, Top3b, Traf3ip2,
Trex1, Trim21, Trpv3, Vdr, Wdr1, Zdhhc2, Zfp36
